Organism: Homo sapiens
Source: DISEASES (Jensen lab), knowledge channel; confidence from 1 to 5

Genes annotated directly (1):
- PPP2R5D (protein phosphatase 2 regulatory subunit B'delta): confidence 5, MedlinePlus

Term: autosomal dominant intellectual developmental disorder 35
An autosomal dominant intellectual developmental disorder that has material basis in an autosomal dominant mutation of the PPP2R5D gene on chromosome 6p21.1.
Identifier: DOID:0070065
Synonyms: autosomal dominant mental retardation 35; autosomal dominant non-syndromic intellectual disability 35; HJS1; Houge-Janssens syndrome 1; INTELLECTUAL DISABILITY-MACROCEPHALY-HYPOTONIA-BEHAVIORAL ABNORMALITIES SYNDROME; MRD35
Parent terms: is a autosomal dominant intellectual developmental disorder; is a Houge-Janssens Syndrome
